Organism: Homo sapiens
Source: DisGeNET, all sources
Class: Congenital Abnormality

Score 0.1 to 0.3 (13):
- DNAH5 (dynein axonemal heavy chain 5)
- DRC4 (dynein regulatory complex subunit 4)
- DNAH11 (dynein axonemal heavy chain 11)
- DNAAF11 (dynein axonemal assembly factor 11)
- DNAI1 (dynein axonemal intermediate chain 1)
- ZMYND10 (zinc finger MYND-type containing 10)
- ODAD2 (outer dynein arm docking complex subunit 2)
- DNAAF2 (dynein axonemal assembly factor 2)
- DRC1 (dynein regulatory complex subunit 1)
- ODAD3 (outer dynein arm docking complex subunit 3)
- DNAAF4 (dynein axonemal assembly factor 4)
- CCDC39 (coiled-coil domain 39 molecular ruler complex subunit)
- DNAAF3 (dynein axonemal assembly factor 3)

Disease: Congenital atresia of nasopharynx
UMLS: C0265747
